tRNA N2-guanine methylation
Sus scrofa, Gene Ontology annotations

The process whereby a guanine in a tRNA is methylated at the N2 position of guanine.

Identifier: GO:0002940
Parent terms: is a tRNA methylation
Aspect: biological process
Evidence codes: IEA electronic annotation

Genes annotated directly (2):
- TRMT1L (tRNA methyltransferase 1 like): involved in, IEA
- TRMT1 (tRNA methyltransferase 1): involved in, IEA
